PI Metabolism
Rattus norvegicus, Reactome, Enrichment Map gene sets

Identifier: R-RNO-1483255.1
Note: members projected from human orthologs

Genes (76):
Arf1, Arf3, Bmx, Enpp6, Fig4, Gde1, Inpp4a, Inpp4b, Inpp5d, Inpp5e, Inpp5f, Inpp5j, Inpp5k, Inppl1, Mtm1, Mtmr1, Mtmr12, Mtmr14, Mtmr2, Mtmr3, Mtmr4, Mtmr6, Mtmr7, Mtmr9, Ocrl,
Pi4k2a, Pi4k2b, Pi4ka, Pi4kb, Pik3c2a, Pik3c2b, Pik3c2g, Pik3c3, Pik3ca, Pik3cb, Pik3cd, Pik3cg, Pik3r1, Pik3r2, Pik3r3, Pik3r4, Pik3r5, Pik3r6, Pikfyve, Pip4k2a, Pip4k2b, Pip4k2c, Pip4p1, Pip5k1a, Pip5k1b,
Pip5k1c, Pitpnb, Plekha1, Plekha2, Plekha3, Plekha4, Plekha5, Plekha6, Plekha8, Pnpla6, Pten, Ptpn13, Rab14, Rab4a, Rab5a, Rufy1, Sacm1l, Sbf1, Synj1, Synj2, Tnfaip8, Tnfaip8l1, Tnfaip8l2, Tnfaip8l3, Tpte2,
Vac14
